Organism: Candida parapsilosis CDC317
Source: Gene Ontology annotations
Aspect: cellular component
Evidence codes: IEA electronic annotation

Genes annotated directly: part of, IEA (14):
CPAR2_403290, PRE1, SCL1, PUP1, PRE3, PRE10, PRE8, PRE5, PRE2, PRE9, PUP2, CPAR2_100380, PRE6, PUP3

GO term: proteasome core complex
A multisubunit barrel shaped endoprotease complex, which is the core of the proteasome complex.
Identifier: GO:0005839
Synonyms: macropain
Parent terms: is a intracellular protein-containing complex; is a catalytic complex; part of proteasome complex
